# mmu-miR-7673-3p

Organism: Mus musculus
Source: DIANA-TarBase v9

Targets supported by HITS-CLIP (5):
- Pnisr (PNN interacting serine/arginine-rich)
- Vcpip1 (valosin containing protein (p97)/p47 complex interacting protein 1)
- F2r (coagulation factor II thrombin receptor)
- Smurf1 (SMAD specific E3 ubiquitin protein ligase 1)
- Macf1 (microtubule-actin crosslinking factor 1)
